Term: Perrault syndrome
Species: Homo sapiens
Database: DISEASES (Jensen lab), knowledge channel; confidence from 1 to 5
Description: A syndrome that is characterized by sensorineural hearing loss and ovarian failure.
Identifier: DOID:0050857
Parent terms: is a autosomal recessive disease; is a gonadal dysgenesis; is a syndrome; is a Deafness

Genes annotated directly: confidence 5, MedlinePlus (5):
- CLPP (caseinolytic mitochondrial matrix peptidase proteolytic subunit)
- HARS2 (histidyl-tRNA synthetase 2, mitochondrial)
- HSD17B4 (hydroxysteroid 17-beta dehydrogenase 4)
- LARS2 (leucyl-tRNA synthetase 2, mitochondrial)
- TWNK (twinkle mtDNA helicase)
